Organism: Homo sapiens
Source: TransmiR v3, ChIP-seq

Level 1: binding at a predicted promoter (3):
- hsa-mir-10396a
- hsa-mir-12136
- hsa-mir-3648-2

Level 2: binding at a promoter supported by high-throughput data (1):
- hsa-mir-4485

Transcription factor: NEDD4 (NEDD4 E3 ubiquitin protein ligase)
